# TG(18:0/18:0/18:4(6Z,9Z,12Z,15Z))

Organism: Homo sapiens
Source: Harmonizome dataset HMDB Metabolites of Enzymes
Set type: metabolite
Association: protein-metabolite associations by manual literature curation
Measurement: association by literature curation

Genes (34):
APOA1 APOA4 APOA5 APOB APOC3 APOE CD36 CEL CES1 CETP CPT1A CPT1B CPT2 DGAT1 DGAT2 LIPA LIPC LIPE LIPF LIPG LPL MGLL MOGAT1 MOGAT2 MOGAT3
MTTP P4HB PLB1 PNLIP PNLIPRP1 PNLIPRP2 PNPLA3 PNPLA4 SLC27A1

Link: http://www.hmdb.ca/metabolites/HMDB44770
